STAT5B (signal transducer and activator of transcription 5B)
Homo sapiens, ChEA3 tissue library, prostate

Content: genes co-expressed with the factor in samples of this tissue

Co-expressed genes (300):
ZSCAN18, CBX7, AOC3, TAGLN, ADGRA2, ADCY5, ACTG2, MYLK, ZBTB4, FBLN1, CNN1, MYH11, ACTA2, GGA2, ADAM33, FNBP1, EZH1, RASL12, C1S, CSRP1, ITGA7, ZNF423, EEF2K, A2M, ALDH2,
IRAG1, FAIM2, ARHGEF17, TNS1, CLIP3, MYO15B, CRTC3, FBXW4, CRY2, RBPMS, KDM5D, CHRDL1, SYNGR1, WFDC1, SPARCL1, MYOCD, PTGIS, PARM1, ROR2, EBF4, PNMA8B, COL14A1, ADD1, POU6F1, VAMP2,
INSR, C1R, LTBP4, TIMP3, CRISPLD2, ACACB, TCF25, STAT6, ITIH5, PALM, BOC, PYGM, GSN, MLLT6, EMILIN1, LIMS2, TNRC6C, STAT3, PDGFRB, MAOB, TPM2, KSR1, MATN2, MMP2, LDB3,
EVL, DCN, MASP1, JPH4, P2RX1, ALDH1A2, KANK2, DENND2B, ELN, HIC1, ASB2, DES, WNT5B, KCNMB1, TRANK1, SGSM2, HDAC5, PGM5, TNS2, FBLN5, MYO1F, SERPING1, CGNL1, C7, SYMPK,
FOXF1, LCAT, CACNA1H, NXPH3, ISLR, FZD7, DAAM2, CTDSP2, STAT5A, FAM107A, TIMP2, MYL9, PHYHD1, INMT, JAM2, ATP6V0A1, GGT5, SLC22A17, THRA, TMEM8B, GTF2IRD2B, TCF21, ZNF516, RBFOX3, TPM1,
SERPINF1, ARHGAP1, LARGE1, RAB11FIP3, ACAP1, HSPB8, SVIL, NFASC, PPP1R12B, DMPK, SMTN, PER1, PCDH10, SYNPO2, RASD2, CREBBP, ARHGEF40, SORBS3, PIP5K1C, KANK1, MSRB3, GPRASP1, MAN2C1, SORBS1, NLGN3,
SRF, NFIC, CALCOCO1, SEMA4D, CES1, NEO1, NATD1, PLEKHO2, TEAD3, ANGPTL2, CACNA1C, FGFR1, FOS, VSTM4, JAM3, SLC27A1, SHC2, APCDD1, DUSP1, VAMP1, MFAP4, NUCB1, MRGPRF, PAMR1, SNX1,
PTN, NEIL1, MAP1A, SETBP1, MBD6, PRRT2, PARVA, HGSNAT, OGN, COL27A1, PARP6, TTLL3, SLC12A4, DTX3, HIF3A, GNPTG, PPP1R13B, TNFSF12, TMEM63A, MFGE8, CTIF, SIDT2, HEXD, SMG6, PDZRN3,
MEIS1, PHC1, LTBP3, ADAMTS10, HSPB6, PARVG, DACT1, SCAND2P, KAT8, MAN2B2, TOM1L2, CIITA, CFD, CD74, NXF1, MGP, ADCY4, TPSB2, HLF, HEPH, TGFB1I1, RHOB, TSPAN18, MLXIP, TRIM56,
COL15A1, PHYKPL, FOXP4, FKRP, PCP4, TMEM198B, ENG, PTGDS, SYNE1, PKD1, PLXDC1, MAN2A2, IRF8, SOD3, LRP1, PLEKHG2, SIN3B, FCGRT, JPH2, DGLUCY, BCAM, FMNL3, PLPP3, CLMN, ADA2,
AKNA, CHD3, FES, FBXL7, CD93, MEIS3, PRELP, SOBP, FXYD6, CSAD, IL10RA, NLRP1, NDRG2, TEP1, SLC8A1, DACH1, PODN, SAMD4B, ZHX2, SNED1, ZNF500, NISCH, MAU2, JMJD7-PLA2G4B, PACS1,
ABCA8, PRKCB, TSHZ3, TSPAN9, SUN2, IL16, PRKD2, TFDP2, RIN3, PKD1P6, TPSAB1, SOCS3, PDZRN4, GABBR1, SGCA, MGRN1, SYT7, DIP2C, COL4A4, CEP68, ACCS, INO80E, FILIP1L, SNRNP70, ITGA9
